# Tumor antigen

Organism: Homo sapiens
Source: Human Protein Atlas

Genes (40):
MAGEE2, MAGED4, NUDCD1, MAGEE1, MAGEA2, MAGEB5, MAGEA12, MAGEB2, MAGEH1, MAGEA9B, MAGEB3, MAGEB4, EPCAM, MAGEA3, MAGEB10, MAGED4B, MAGEA6, PNMA3, MAGEA10, MAGED2, MAGEA1, MAGEB16, TYR, MAGEB1, MAGEC1,
MAGEA9, PNMA2, MAGEA8, MAGEA2B, MAGED1, MAGEB18, NSMCE3, MAGEF1, MAGEA4, MAGEB6, MAGEC3, PNMA1, MAGEC2, MAGEA11, TACSTD2
